# progeroid syndrome

Organism: Homo sapiens
Source: Alliance of Genome Resources disease annotations
Evidence codes: IAGP association of genotype and phenotype

A syndrome that is characterized by the premature onset of age-related pathologies.

Associated genes (2):
- LEMD2 (LEM domain nuclear envelope protein 2): implicated, IAGP
- RECQL (RecQ like helicase): implicated, IAGP

Further genes annotated to more specific terms (24):
- BANF1 (barrier to autointegration nuclear assembly factor 1)
- BANF2 (BANF family member 2)
- BLM (BLM RecQ like helicase)
- DNA2 (DNA replication helicase/nuclease 2)
- ERCC1 (ERCC excision repair 1, endonuclease non-catalytic subunit)
- ERCC4 (ERCC excision repair 4, endonuclease catalytic subunit)
- EXD2 (exonuclease 3'-5' domain containing 2)
- GH1 (growth hormone 1)
- LMNA (lamin A/C)
- LMNB1 (lamin B1)
- LMNB2 (lamin B2)
- MTX2 (metaxin 2)
- PDGFRB (platelet derived growth factor receptor beta)
- PIF1 (PIF1 5'-to-3' DNA helicase)
- POLD1 (DNA polymerase delta 1, catalytic subunit)
- POLG (DNA polymerase gamma, catalytic subunit)
- POLR3A (RNA polymerase III subunit A)
- SHOX (SHOX homeobox)
- SIRT6 (sirtuin 6)
- SLC25A24 (solute carrier family 25 member 24)
- SPRTN (SprT-like N-terminal domain)
- VCPIP1 (valosin containing protein interacting protein 1)
- WRN (WRN RecQ like helicase)
- ZMPSTE24 (zinc metallopeptidase STE24)

Identifier: DOID:0081332
Synonyms: progeroid disease; progeroid syndromes
Parent terms: is a syndrome
Child terms with annotated genes: XFE progeroid syndrome (2); Wiedemann-Rautenstrauch syndrome (1); Nestor-Guillermo progeria syndrome (2); progeria (17); Werner syndrome (6)
